Gene list: Tolerogenic Dendritic Cell (Tdc) (id:606)
Species: Homo sapiens
Database: Enrichr library HuBMAP ASCT plus B augmented w RNAseq Coexpression
Set type: marker genes of a cell type
Resource: https://hubmapconsortium.github.io/ccf-asct-reporter/

Genes (102):
LILRB1 STAT6 MNDA CD84 NCF4 FCER2 TNFRSF1B NCF2 P2RX1 BTK FCGR2C CYTH4 CYBB GAB3 LRRC25 ARHGDIB LYL1 WDFY4 CD1C DOCK2 NLRP3 HLA-DRA ITGAM PTGS1 SIGLEC14
FCGR2A HLA-DPB1 SPI1 LAT2 MILR1 EVI2A RNASE6 PIK3R6 NCF1C MS4A6A SLC7A7 FGR SRGN IGHM PIK3CG TFEC LAPTM5 GAPT FCGR2B TLR6 TYROBP CTSS ITGAX FCRLA LST1
SP140 SP100 PLEK IGHD TLR10 CSF2RB SAMD9L FCER1G IGLC2 LILRA4 CD180 MS4A14 CD40 APBB1IP TLR4 HCK ITGB2 SIGLEC6 MPEG1 NCKAP1L LGALS9 LILRB4 MYO1F NCF1 C3AR1
MS4A4A CSF3R FGD2 MS4A1 TLR7 FCRL2 CD86 CD74 CIITA CSF1R LILRB2 CD22 LY86 IGKC CSF2RA CD33 EVI2B MS4A7 PECAM1 CD68 IGHA1 CR1 SIGLEC10 AXL LILRA1
RAC2 F13A1
